Organism: Homo sapiens
Source: Gene Ontology annotations
Aspect: biological process
Evidence codes: IDA direct assay; IMP mutant phenotype

Genes annotated directly (2):
- PLPP6 (phospholipid phosphatase 6): involved in, IMP PMID:20110354
- RCE1 (Ras converting CAAX endopeptidase 1): involved in, IDA PMID:10085068

Further genes annotated to more specific terms (8):
- FNTA (farnesyltransferase, CAAX box, subunit alpha)
- CHM (CHM Rab escort protein)
- RABGGTA (Rab geranylgeranyltransferase subunit alpha)
- CHML (CHM like Rab escort protein)
- AIPL1 (AIP like 1 HSP90 co-chaperone)
- FNTB (farnesyltransferase, CAAX box, subunit beta)
- PGGT1B (protein geranylgeranyltransferase type I subunit beta)
- RABGGTB (Rab geranylgeranyltransferase subunit beta)

GO term: protein prenylation
The covalent attachment of a prenyl group to a protein; geranyl, farnesyl, or geranylgeranyl groups may be added.
Identifier: GO:0018342
Synonyms: protein amino acid prenylation
Parent terms: is a protein modification process; is a prenylation
Child terms with annotated genes: protein farnesylation (3); protein geranylgeranylation (6)
